ZNF528 (zinc finger protein 528)
Homo sapiens, ChEA3, Enrichr query co-occurrence library

Content: the 300 genes that most often appear with the factor in gene lists submitted for enrichment analysis

Co-occurring genes (299):
ZNF880, EGR1, DLEC1, ZNF43, PXDN, ZNF83, ZSCAN18, ZNF610, PCDHGA5, ZNF585B, ZNF577, ZNF493, ZNF347, FGFR1, VCAN, ZFP28, ZNF135, CLU, ZNF737, ZNF506, ZNF471, ZNF578, TXNIP, ZNF701, ZNF470,
ZNF844, AURKB, ZNF772, ZNF626, ZNF568, ZNF117, ZNF606, ZNF667, ZIK1, ZNF91, ZNF256, ZNF345, THBS1, ZNF331, SERPINB8, ZNF677, NCOA3, ZBTB20, ZNF253, SMIM29, ZNF229, DMD, ZNF350, ZNF320, ZNF404,
MLF2, ZNF439, GPNMB, CTSK, SGK1, BHLHE40, ZNF615, ZNF492, ZNF300, ZNF841, GDF15, ZNF793, CXCL10, MAP1B, ZNF415, POPDC1, ABCA1, MEST, TIMP3, ZNF681, FN1, PCDHB16, VIM, HOOK2, ZFP14,
ZNF85, JAG1, LPAR1, ZNF93, DHRS3, LRIG1, CADPS2, ARID5B, ARRDC3, NEURL1, C3, CCND1, AKAP12, ZNF160, ZNF682, FAT1, ZNF529, CDKN1A, CPA4, BIRC3, ZNF418, IFI44L, ZNF154, DDX60, ZNF382,
SORL1, TMEM47, ZNF432, NFIB, PROM1, SYTL2, NT5E, PTPRM, CRIM1, TNFRSF21, JUN, PRSS23, BEX4, CELSR1, PTP4A3, COLEC11, SYNE1, SPOCK1, ZNF736, MELTF, ZFP3, LTBP1, TP53INP1, ARHGAP42, ZNF429,
SAMD9, NAV2, PLK2, MYC, UBASH3A, ZNF608, ZNF879, DDR2, ASS1, XAF1, ZNF502, PDPK1, FBN1, KLHL24, CTSF, ZNF441, LOXL2, CCND2, ENC1, SDC2, SELENOP, IFI6, TPM1, NPRL3, SATB1,
SLC2A3, ID4, CEMIP2, DUSP5, VLDLR, DST, COL5A1, DDIT4, NRCAM, ZNF254, AHNAK, CD44, HHAT, ID1, SLC38A1, METAP2, ZNF468, CXCR4, SPARC, AHR, ZNF226, ZNF329, TFPI, OLFML3, CNTN4,
SOX9, ZNF585A, ZNF808, TGFB2, NRP1, SLFN5, SLC40A1, SAMD9L, DPYSL2, ADGRG6, FOS, FBXO32, ZNF559, NRXN2, OSER1, CYP1B1, ZNF829, PBX1, FAT4, VSIG2, TRANK1, SCML2, ANK3, EDIL3, SOX4,
MX1, QPCT, ZNF354C, CCN2, CHD6, PDE4B, SOCS2, LTBP3, F2R, ABCB1, ZNF234, MDK, IFI44, ID3, COL12A1, IFIT1, ZNF542P, IGFBP5, TSC22D3, LMO7, ZNF544, ZFP30, HMOX1, SESN3, H2AC6,
ZNF665, ZNF611, ZNF257, PRNP, PALM, PDE4D, PTPRS, SYT11, RORA, ZMAT1, BTG1, IGFBP3, SNTB1, ZNF570, ZNF208, ZDBF2, MYL9, EPAS1, CDH2, ZNF875, PTX3, ARRDC4, MAML2, TAGLN, MAOA,
PIK3R1, CPQ, EPCAM, ZNF480, ZNF284, ZNF649, TSPYL2, SGK3, PTPN13, CSGALNACT1, ADCY1, RHOB, ZNF84, ZNF107, EPHA4, HOOK1, SOX5, ZNF549, ITM2C, IL1R1, PLXDC2, CACNA1A, ASNS, ICAM1, PCDH9,
IFIT3, ZNF461, ZNF100, ZNF486, COL5A2, DPP4, GBP2, KIT, ZNF260, BNIP3, CDH11, EPSTI1, AMIGO2, ZNF420, ZNF573, ZNF680, PMEPA1, PIGU, FRY, NPTX2, PKN1, LGALS12, SRGAP1, SOAT2
